Organism: Homo sapiens
Source: Harmonizome dataset DisGeNET Gene-Phenotype Associations
Set type: phenotype
Association: gene-phenotype associations curated from genetic association studies
Measurement: genetic association by data aggregation from genome-wide association and other genetic association studies

Genes (13):
CCDC88A, D2HGDH, GABRA1, GCDH, IDH3A, MDH2, SLC19A3, SLC25A22, STXBP1, TK2, TSEN54, UBA5, ZNHIT3

Set: Infanctile Encephalopathy
Link: https://www.disgenet.org/browser/0/1/0/C1856408
